Organism: Mus musculus
Source: ChIP-Atlas target genes
Method: ChIP-seq peaks within 1 kb of the transcription start site, averaged over public experiments; at most 1,000 genes are listed

Genes ranked by mean peak score (865):
Eps15, Kansl3, Cenpu, Usp3, Tjp3, Wwox, Prdm15, Kcnj4, Ints10, Syt7, Smarcd2, Adgrl1, Zfp609, Fut10, Agap2, Atp5mg, Actr3, Arid1a, Unc5a, Casz1, Wwp1, Trappc9, Tut7, Ssbp2, Nfkbiz,
Scamp1, Kmt2c, AW549877, Rbpj, Coasy, Pde8a, Insr, Sgms1, Mfap3l, Maml3, Tdrd3, Rgl2, Cntnap2, Asmt, Cited2, Foxk1, Ubc, Chmp5, Bag1, Lnpep, Itgb1bp1, Cpsf3, Igf1r, Rap2a, Ppat,
Paics, Cux1, Nfatc4, Scyl1, Zmiz1, Dnmbp, Zfp395, Shb, Rap2b, Mnt, Greb1, Gli1, Prickle1, Rprd2, Vps37d, Tmem121b, Flywch1, Large1, Oasl1, Fcor, Acss3, Notch3, Lamb2, Lrrc1, Foxk2,
Sema6b, Cdyl, Caps2, Gpc4, Spry1, Trib1, Sos1, Slc35e4, Sema6a, Pigm, Faah, Osbpl5, Kif16b, Cdc42ep3, Kdsr, Spred2, Pik3c2a, Cxxc5, Ncam1, Retreg1, Chst8, Mycbp2, Ints4, Pls1, Ptpn3,
Nek6, Pcdh9, Acvr1, Rin1, Dlgap4, Mal2, Arid1b, Slain1, Cul1, Sun1, Lysmd2, Apbb2, Plch1, Gdpd5, Memo1, Polr1d, Lnx2, 1110002E22Rik, Zmym3, S100a3, Plekha8, Rnf39, Zfp704, Tk1, Afmid,
Kdg4, Selenov, Tspan4, H4f16, Usp2, Gpc6, Aldh3a1, Mndal, Ablim1, Cox14, Kmt2a, Isg20, Aox1, Dapk3, Mettl17, Tet1, Cacul1, Tagln2, Chek1, Rps6ka4, Lsp1, Prrt1b, Cux2, Gpat3, Ifi211,
Sfi1, Tmem160, Ugt2b34, G3bp2, Bltp2, H3c15, H3c14, H2ac19, H2ac18, Fbxo16, Dhrs9, Lratd2, Krt80, Ifi204, Polg2, Lmln, Efnb3, Adgrl3, Tlcd5, Polr2a, Krt8, Scx, Vwa2, Rtn4, Arsg,
Nfe2, Gclc, Tpd52l1, Fgd4, Nptn, Nphp4, Kcnab2, Atg9b, Gm4861, Fgf12, Tlcd1, Tigit, Nek8, Fam107b, Ahnak, Tnfrsf12a, Gsta13, Dab2ip, Plec, Arx, Angpt1, Lipn, Apon, Emp3, Emx1,
Nacc2, Pak5, Rassf7, Hdac7, Vim, Tlk2, Fblim1, Utp25, Actb, Thy1, Prr14, Zfp91, Lpxn, Nt5c2, Chka, Olr1, B3gnt3, Snai3, Tbl1xr1, Ptprr, Ankrd1, Trpm3, Cav2, Bcl7c, Lgr5,
Slc25a45, Iqcn, Prmt2ip, Ifi203, H2bc6, H1f4, Syt12, Sprr1a, S100a4, Plpp2, Syt8, Nabp2, Sertad2, Hsf3, Heph, Flot1, Smim31, Sack1h, Rapgef3, Gtf3c6, Eps8, Angptl8, Dct, Zfp1, Galnt17,
Ccl8, Plscr4, Il22ra1, Asap1, Clcf1, Alyref2, Ccl20, Or5m3b, Lrtm2, Orai2, Mgst1, Wwc2, B230219D22Rik, Ercc1, D16Ertd472e, Adgrg1, Lmna, Fcgr4, Ddx59, Gjb4, Rbp4, Dynlt2a2, Dynlt2a3, Ermardl2, Traf4,
Baalc, H4c14, Erln, Nr1d1, Ip6k2, Atf3, Fam110a, Tuba1c, Stard10, Ltbp1, Tsku, Emp1, Slc17a4, Oxsm, Cd151, Sorbs1, Hp, Sfxn3, Serpinb8, Plcb4, Zfp820, Lims1, H3c6, Frrs1, Mylk3,
Fbxo4, Cfb, Tnks2, Rcor3, Aifm1, Nrep, Hjurp, A730008H23Rik, Sorbs2, Gcnt2, Eya2, Dnajc6, Sv2b, Slc17a8, Kank2, H4c3, Gcat, Dhx32, Slc45a4, Slc29a1, Slc38a2, Eif4e, Adh7, Tmbim6, Pilrb1,
Glt8d2, Tmem229b, Mical2, Cp, Ccn2, Srxn1, Kcnn4, Osbpl3, Dnajb14, Znrf1, Mpp4, Stat2, Pparg, Vill, Zbtb43, Slc68a1, Psmb8, Micall2, Or9m1b, Rhbdl2, Igsf23, Tshz2, Bhlhe40, H3c3, Clcn4,
Sptssb, Hal, Ifi205, Spata1, Gng5, Syngr2, Iqank1, Specc1, Lactb2, Dipk1a, Rab3gap2, Mgst2, Itprip, Zcchc14, Wdr47, Slc9a9, Letm2, Hsd3b7, Sult1b1, Clcn5, Epb41l1, Upp1, Dlx4, Ptpn14, Kctd14,
Krtap4-25, Stk40, Septin9, Poldip3, Txnrd1, Swsap1, Rcan1, Fitm2, Cmpk1, Cflar, Fam53c, Slc35d1, Gramd2a, Acat3, Dusp13, Sfr1, Itga5, Rad23a, Il6ra, Fbxo6, Arhgap23, Aqp8, Acnat1, Maz, Hnf4a,
Apol7a, Pex7, Tlr7, Fam50b, Sgk2, Ppip5k2, Gin1, Tmie, Als2cl, Mpzl2, St3gal4, Gm14137, Chac1, Fus, B3galt4, Snapc5, Hmgn2, Nr4a2, S100a10, Lbp, Aftph, Rhoq, Phldb1, Rdm1, Ctnna1,
Omp, Pde4c, Krt19, Spmip3, Runx1, Epn1, Zc3h10, Osbpl2, Pmp22, Plekhg4, Nras, Coq8b, Rilp, BC049762, Coa3, Mpp7, Perp, H2bc21, H2ac21, H2ac20, Omd, Coro6, Slc25a24, Pcgf5, Synj2,
Npm3, Zfat, Slc26a2, Krtap1-5, Kdm5c, Abhd10, Itgb7, Scrib, Rela, Pdss1, Trnau1ap, Avpi1, Zfp521, Oas1c, Oas1b, Met, Slc67a1, Adgrf4, Eif4a1, Tpm2, Sfxn5, Emx2, Aldh3b1, Ibtk, Smim14,
Rnf13, Agrn, Rassf8, Mmp13, Aldh3a2, Satb1, Ggnbp2, Golt1a, Chrnb1, Cyld, Scn5a, Anks4b, Adamtsl4, Plekha6, Pcbp2, Cdk4, Wdr62, Ttyh2, Ptprn, Nhs, Ttll7, Ticam2, Nfkbia, Cyp3a13, Vdr,
Tomm20, Lpp, Ubb, Stard9, Cxxc4, Rrp9, Parp3, Mier1, Itgb1, Tnfrsf9, Svil, Cisd2, Prr7, Qtman, Creb5, Tbata, Pbx2, Fas, Cutc, Cox15, Slc25a35, Rabgap1, Rmp64, Wnk4, Unkl,
N4bp3, Lamc1, Cnnm2, Ankmy1, Zfp384, Slc13a1, Mef2a, Micall1, H4c11, Fcrl1, Eml2, Cyth2, Ufsp1, Gpatch1, Trim36, Patl1, Matr3, Dgat1, Colgalt1, Cfl1, BC029722, Sult1c2, Hnrnph1, Errfi1, Eci1,
Zkscan6, Gbp2, Fcrlb, Clu, Akr1b8, Szrd1, H3c13, H2bc18, Zfp292, Thbs1, Stc1, Srsf6, Sod1, Smarca5, Slc44a3, Zbtb39, Rpl15, Oxct1, Nkiras1, Mylip, Sumo3, Marcksl1, Lamb3, Il6st, Ifi27l2b,
H4c4, Slc12a5, Rhbdf1, Mafa, Kprp, Hsp90aa1, H3f3b, Capn15, Rab32, Pvr, Lgals1, Rslcan18, Pink1, Rtkn, Rhog, Slc66a3, Pold3, Loxl4, Edrf1, Tmem219, Sugct, Hid1, Dnajc5b, Mrps28, Depp1,
Ccnl1, Limk1, Cfap126, Ccdc68, Arap2, Tnip3, Srsf7, Caprin2, Amz2, Phf10, Orai3, Nek3, Enthd1, Polr1has, Polr1h, Sp1, Sft2d3, Lrrc14b, Wasf2, Ifrd1, Rock2, Echdc3, Cnksr1, Bfsp1, Vwa7,
Tbk1, Spon2, Serpina11, Rbfox2, Pkp4, Nfkb2, Irs1, H4c12, Zfp341, Nop2, Gpr161, Ap5b1, Adgrg6, Spata31e2, Ubxn6, Stat6, Smtnl2, Lrfn4, Gga1, Zyx, Srcap, Kxd1, Kmt5b, Ddit3, Baiap2,
Rfx1, Nfyc, Klhdc7a, Eif4e2, Dhrs7, Csrnp2, Tubb2b, Scamp3, Or10k2, Isca1, Cd63, Sri, Ppp2r5b, P4ha1, Lgals3, Krt79, Erdr1x, Adgrb3, Thoc5, Tab2, Slc39a6, Sema4c, Elp2, Cntn4, Zfp672,
Ube2d3, Tpbg, Krtap4-16, Ahi1, Iba57, Fnta, F2rl1, Cdv3, Ulk2, Pde4b, Lrp1, Irf2bp2, Dcun1d5, Tef, Pan2, Fam3c, Zbtb11, Usp21, Ubald1, Tgfa, Sh3bp4, Gse1, Fancc, C3, Trap1,
Taf4, Smim3, Agbl5, Vstm5, Sowahc, Septin10, Ppp1r2, Ndrg1, Slc60a2b, Cyfip1, Stat1, Patj, Numbl, Kansl1l, 2900026A02Rik, Tmpo, Sh2d4a, Rnf216, Rchy1, Ptp4a1, Gosr2, Capn5, Ube2g1, Thnsl1, Tex14,
Slpi, Katnal1, Enkur, Dtnb, Atg10, Spin1, Ppfibp2, Ing3, Il6, Galnt10, Efemp2, Dynlt1f, Dynlt1c, Cela1, Ywhah, Sh3d19, Rnf183, Lgalsl, Kctd9, Hspa4l, Cdca2, C2, Tbce, Sumf2, Pcnx1,
Ctdsp2, Vcam1, Pprc1, Dynap, C3ar1, Wiz, Ubl5, Tspan9, Rnf214, Rarg, Ppp4r1, Plcg1, Pcsk7, Nr2f6, Mrpl23, Ifit3b, Fbxl12, Blcap, Ap1g1, Ankrd50, Ugt1a6b, Pcyt1a, Pak2, Hps1, Sult2b1,
Kat6a, Rnf225, Frat2, Dpp10, Dlgap3, Zmym4, Secisbp2, Gigyf2, Unk, Slc26a11, Sgsh, Pkp3, Pet117, Kat14, Dusp1, Ctnnb1, Cabyr, Yap1, Skil, Rras2, Prss22, Lrrc8b, H1f3, Gm2237, Diaph1,
Acbd5, Tdrd7, Pafah1b1, Mad1l1, Inf2, Hdlbp, Evi5, Trim39, Rnf111, Nbeal1, H4c9, Wipi1, Vnn3, Stx4a, Sec61a2, Nhlrc2, Hrh1, Ebag9, Dclre1a, Cnih2, Maff, Taf5, Slc50a1, Rictor, Pdcd6ip,
Osbpl10, H2bc4, H2ac6, Eogt, Eif5, Bloc1s4, Arl2bp, Entpd5, Dennd6a, Aff4, Tkt, Zfp740, Scd4, Scand1, Rab27b, Or52u1, Cnbd2, Cdh17, Anxa8, Sertad4, Cntd1, Calm1, Stam, Socs1, Galnt3,
Calml4, Gpr39, Vars1, Scaf1, Rras, Mbd6, Lpar2, D17H6S56E-5, Serpinb1c, Nadk, Mab21l4, Gabarapl1, Spmap1, Dennd4b, Pax6

Factor: Dpf2 (double PHD fingers 2)
